Organism: Homo sapiens
Source: Harmonizome dataset Reactome Pathways 2014
Set type: pathway

Genes (23):
NCOA2, CYP19A1, CYP46A1, POMC, CYP11B2, FDX2, CYP7A1, CYP27A1, CYP39A1, CYP11A1, CYP11B1, CYP1B1, CYP51A1, FDXR, NR1H4, NCOA1, CYP17A1, FDX1, PTGIS, RXRA, CYP21A2, CYP7B1, CYP8B1

Gene set: Endogenous sterols
Link: http://www.reactome.org/PathwayBrowser/#/R-HSA-211976
